Organism: Homo sapiens
Source: Enrichr library Rummagene kinases
Set type: gene sets mined from supplementary tables of open-access papers
Resource: https://rummagene.com/

Genes (28):
MLH3, FOXP1, RNASEL, FGFR2, KDM6A, PPM1D, SERPINB3, TSC2, DDR1, EPHA2, TET2, CDK6, NF2, MTOR, FANCD2, NTRK3, ERG, MAPK1, HDAC4, CIC, SERPINB4, CBL, IGF1R, RAD51D, AXIN1,
SOX2, PIK3CA, BMPR1A

Gene list: PMC8522100-12967 2021 3108 MOESM1 ESM.docx-0-ARAF ARAF
Study: PMC8522100
